Regulator (lncRNA or gene): LINC01385 (long independently transcribed non-coding RNA 1385)
Species: Homo sapiens
Database: LncTarD

Positively regulated targets (1):
- TLR4 (toll like receptor 4): Osteoarthritis, ceRNA(miR-140-3p), cancer progression(+); PMID 34539840
